MP_INCREASED_SUSCEPTIBILITY_TO_OTITIS_MEDIA
Mus musculus, MSigDB 2026.2.Mm, Mammalian Phenotype Ontology

greater likelihood of middle ear inflammation, with an accumulation of a thick, mucous-like fluid; usually associated with a viral or bacterial respiratory infection

Exact source: MP:0001850

Members (32):
- Fgfr1 (fibroblast growth factor receptor 1)
- Stk36 (serine/threonine kinase 36)
- Bpifa1 (BPI fold containing family A, member 1)
- Ttll1 (tubulin tyrosine ligase-like 1)
- Fbxo11 (F-box protein 11)
- Naglu (alpha-N-acetylglucosaminidase (Sanfilippo disease IIIB))
- Nisch (nischarin)
- Dpcd (deleted in primary ciliary dyskinesia)
- E2f4 (E2F transcription factor 4)
- Cby1 (chibby family member 1, beta catenin antagonist)
- Phex (phosphate regulating endopeptidase homolog, X-linked)
- Dnah5 (dynein, axonemal, heavy chain 5)
- Ulk4 (unc-51-like kinase 4)
- Tubb4b (tubulin, beta 4B class IVB)
- Enpp1 (ectonucleotide pyrophosphatase/phosphodiesterase 1)
- Muc5b (mucin 5, subtype B, tracheobronchial)
- Ctnnb1 (catenin beta 1)
- Isl1 (ISL1 transcription factor, LIM/homeodomain)
- Mecom (MDS1 and EVI1 complex locus)
- Chd7 (chromodomain helicase DNA binding protein 7)
- Idua (iduronidase, alpha-L)
- Tbx1 (T-box 1)
- Sall4 (spalt like transcription factor 4)
- Kif27 (kinesin family member 27)
- Sh3pxd2b (SH3 and PX domains 2B)
- Tgif1 (TGFB-induced factor homeobox 1)
- Lmna (lamin A)
- Chchd10 (coiled-coil-helix-coiled-coil-helix domain containing 10)
- Trp73 (transformation related protein 73)
- Celsr1 (cadherin, EGF LAG seven-pass G-type receptor 1)
- Rpl38 (ribosomal protein L38)
- Eya4 (EYA transcriptional coactivator and phosphatase 4)
